Organism: Homo sapiens
Source: Harmonizome dataset Reactome Pathways 2024
Set type: pathway
Association: protein-pathway associations from curated pathways
Measurement: association by literature curation

Genes (119):
RUVBL2, PPP6R3, POLA2, CENPQ, CTC1, H2AC14, H2BC1, ACD, LIG1, CENPP, POLR2H, H2AJ, CENPM, NHP2, KNL1, H4C1, H2BC9, POLR2B, POLD4, DSCC1, CENPW, RFC3, POLR2C, MIS18BP1, TINF2,
CCNA2, CCNA1, CENPO, DNA2, OIP5, POLR2I, CENPI, H2BC13, WRN, PIF1, H2BC4, GAR1, CENPX, H2AB1, H2AX, CENPL, POLR2D, H2BC11, MIS18A, PPP6C, H2AC6, RPA2, ANKRD28, H2BC17, H2BC12L,
H2BC15, RFC2, SMARCA5, BLM, H3-4, CENPK, CHTF18, POLA1, POLR2F, H2AC7, CENPC, TEN1, WRAP53, RUVBL1, CENPS-CORT, TERF1, POLR2L, RFC1, CENPU, CENPH, TERF2, TERT, PCNA, RBBP4, CDK2,
NOP10, POLR2K, STN1, H2AC20, SHQ1, RSF1, CENPT, H2BC26, RFC5, FEN1, DAXX, POLR2G, ITGB3BP, POLD3, NPM1, POLR2A, H2BC21, POLD1, RBBP7, ATRX, POLD2, H2AZ2, H2BC14, POLR2E, RTEL1,
H2AC4, H2BC3, POT1, CENPN, HJURP, H2BC12, RPA3, DKC1, RFC4, PRIM1, CENPA, RPA1, H2AC18, CHTF8, H3-3A, PRIM2, H2BC5, POLR2J, TERF2IP

Set: Chromosome Maintenance
Link: https://reactome.org/PathwayBrowser/#/R-HSA-73886
